Gene set: hsa-miR-4784
Species: Homo sapiens
Database: Harmonizome dataset TargetScan Predicted Conserved microRNA Targets
Link: http://www.targetscan.org/cgi-bin/targetscan/vert_70/targetscan.cgi?mirg=hsa-miR-4784
Set type: microRNA
Association: target gene-microRNA associations predicted using conserved miRNA seed sequences
Measurement: association by computational motif search

Genes (219):
ZNF652 UBE2QL1 RTL5 ATG14 SLC25A17 GALNT16 OTUD6A SLAMF7 CNOT2 IMPDH1 HBP1 KLHL29 TAF9B SHTN1 CPSF7 ODF4 EMP1 BLMH UBP1 BRD4 FOXJ2 ARHGEF12 CDK17 RHBDD1 PBX2
PURB TCF12 MAPK8IP3 HMGB3 UHMK1 MKLN1 ASCL1 RLBP1 FRZB KAT7 SHFL PHC3 MMP11 CASC3 SF1 GPX6 IGSF9B FOXK1 ZBTB39 CELSR2 GPR61 LUZP1 OPN4 ENTPD4 SPON1
BACE1 BRIP1 TRIM62 DAZAP2 SIRT3 VAT1L LRRC15 CDH6 FRMD7 AFF4 TAMALIN DCX TENM2 SIT1 DTX1 CHRDL1 RPRD1B ADCYAP1 MARK2 SNPH UTP15 HOMER2 ARID2 NPNT PAX2
MAP3K9 HPSE PDE1B GRSF1 NEK8 PDGFA PTPN5 TRIM39 CDIN1 SIX3 CBX6 VOPP1 RALGAPB RCAN2 TUBB LFNG GRIN2D DLG1 PHOX2B EID1 NXN GRIP2 NSFL1C SUSD5 COL11A2
AHDC1 NKAIN2 ANKRD6 CD47 GLG1 LIMS2 CNTFR IKZF4 TAF8 CPLX3 STRN4 PTP4A2 CD300LG ADPRH DIAPH1 PARM1 TANC2 SAP30L NAV1 RAB2A NRAS HIF3A ARPIN-AP3S2 NOL4L AP3S2
AP1G1 SP6 DDX31 AHCY CARMIL3 ST3GAL2 APBA1 TAOK1 NFE2L1 GFRA2 MPP2 GRIK3 HUWE1 ADCYAP1R1 ABLIM3 CPEB2 STK38L E2F2 CREB3L2 CASZ1 IPO5 GFRA3 CAMK2D GFOD2 POU2F2
PITPNA SPTBN4 TLK2 ZFYVE28 UBXN7 NCOA3 FIGNL2 MICALL1 GGT7 ZFYVE1 DHDDS KRT72 BEND4 ARF5 CADM4 IGFBP5 AGAP3 RBFOX2 P2RX7 KDM5C MAZ PREX1 CALHM1 TAT AOC3
SMG6 AREL1 LIF DNAJB2 PARVA FOXP4 ANKRD52 FAM53C EIF5A MBD6 NACC1 OSBPL6 PRX SLCO2B1 LSAMP SHANK3 ZIC4 RNF222 BAZ2A GSK3B FOSB UBFD1 TRPS1 HAP1 QKI
SNX27 RUNX1T1 KCMF1 NFIA METTL8 KCNJ10 RAB3B ILRUN CACNG2 CPLX2 ZDHHC9 MYLK4 INO80D CUX1 TMEM127 SPN ESS2 PLEKHM3 HEMK1
